Organism: Homo sapiens
Source: Harmonizome dataset CTD Gene-Chemical Interactions
Set type: chemical
Association: gene-chemical associations by manual literature curation
Measurement: association by literature curation

Genes (9):
ABCB4, ABCG5, ABCG8, ATP7B, CXCL8, CXCR1, CYP7A1, HMGCR, NPC1L1

Set: Sterols
A 3-hydroxy steroid closely related to cholestan-3-ol. (Chemical Entities of Biological Interest Ontology, CHEBI_15889)
Link: http://ctdbase.org/detail.go?type=chem&acc=D013261
